Organism: Homo sapiens
Source: Harmonizome dataset GO Molecular Function Annotations 2023
Set type: molecular function
Association: gene-molecular function associations from curated gene annotations
Measurement: association by literature curation

Genes (10):
AKR1B10 AKR1C3 DHRS3 DHRS4 DHRS7 RDH10 RDH11 RDH12 RDH13 RDH14

Gene list: NADP-retinol dehydrogenase activity
Catalysis of the reaction: all-trans-retinol + NADP+ = all-trans-retinal + NADPH + H+. (Gene Ontology, GO_0052650)
Link: http://amigo.geneontology.org/amigo/term/GO:0052650
